# Stromal Cell Undefined Human

Organism: Homo sapiens
Source: Enrichr library CellMarker 2024
Set type: marker genes of a cell type
Resource: http://bio-bigdata.hrbmu.edu.cn/CellMarker/

Genes (23):
- ICAM1 (intercellular adhesion molecule 1)
- ICAM2 (intercellular adhesion molecule 2)
- ICAM3 (intercellular adhesion molecule 3)
- ITGAV (integrin subunit alpha V)
- ITGB1 (integrin subunit beta 1)
- ITGB3 (integrin subunit beta 3)
- KIT (KIT proto-oncogene, receptor tyrosine kinase)
- MADCAM1 (mucosal vascular addressin cell adhesion molecule 1)
- MME (membrane metalloendopeptidase)
- MMP1 (matrix metallopeptidase 1)
- MMP2 (matrix metallopeptidase 2)
- MMP9 (matrix metallopeptidase 9)
- PECAM1 (platelet and endothelial cell adhesion molecule 1)
- PGAP1 (post-GPI attachment to proteins inositol deacylase 1)
- PROM1 (prominin 1)
- THY1 (Thy-1 cell surface antigen)
- TIMP1 (TIMP metallopeptidase inhibitor 1)
- TIMP2 (TIMP metallopeptidase inhibitor 2)
- TLR1 (toll like receptor 1)
- TLR2 (toll like receptor 2)
- TLR3 (toll like receptor 3)
- TLR4 (toll like receptor 4)
- VCAM1 (vascular cell adhesion molecule 1)
